Organism: Mus musculus
Source: Gene Ontology annotations
Aspect: biological process
Evidence codes: IBA biological aspect of ancestor; IDA direct assay; IEA electronic annotation; ISO sequence orthology; ISS sequence or structural similarity

Genes annotated directly (3):
- Pvr (poliovirus receptor): involved in, ISO
- Crtam (cytotoxic and regulatory T cell molecule): involved in, IDA PMID:15811952; IBA; IEA; ISO; 1 more
- Klrk1 (killer cell lectin-like receptor subfamily K, member 1): involved in, ISO

Genes annotated directly: involved in, IEA; ISO (4):
- Cd226 (CD226 antigen)
- Il12a (interleukin 12a)
- Il12b (interleukin 12b)
- Nectin2 (nectin cell adhesion molecule 2)

GO term: positive regulation of natural killer cell mediated cytotoxicity directed against tumor cell target
Any process that activates or increases the frequency, rate, or extent of natural killer cell mediated cytotoxicity directed against tumor cell target.
Identifier: GO:0002860
Synonyms: up regulation of natural killer cell mediated cytotoxicity directed against tumor cell target; up-regulation of natural killer cell mediated cytotoxicity directed against tumor cell target; upregulation of natural killer cell mediated cytotoxicity directed against tumor cell target
Parent terms: is a positive regulation of natural killer cell mediated immune response to tumor cell; is a regulation of natural killer cell mediated cytotoxicity directed against tumor cell target; is a positive regulation of natural killer cell mediated cytotoxicity
Regulates: positively regulates natural killer cell mediated cytotoxicity directed against tumor cell target
